Organism: Homo sapiens
Source: Harmonizome dataset GeneRIF Biological Term Annotations
Set type: biological term
Association: gene-biological term associations from literature-supported statements describing functions of genes
Measurement: association by literature curation

Genes (558):
CLDN5, GP6, MIR146A, WNT1, TIMP4, MIA3, CYP2J2, AGT, LDLR, MIR138-1, HSPA4, PROCR, ITGB1, MIR122, RUNX1, ABCA1, MMP10, NOX5, SHBG, MGP, LRRFIP1, ENG, HP, KLK1, TRPC4,
MIF, TNFRSF12A, P2RY12, YWHAE, F13B, MIR320B1, CORIN, ALDH2, MIR663B, DPP4, SPP1, VASP, MBL2, TAF1, APLN, NFE2L2, KAT2B, ADORA2A, CYP2C8, OSM, GLP1R, TIMP1, ADRA2B, NOX4, RETN,
TFAM, IL11, MDK, LIPG, BBC3, ADM2, CTSD, BRAP, F5, STC1, IL1A, IL18, SLC6A4, PTPRC, SP3, CAPN1, SERPINC1, OLR1, PRKG1, ELN, MAPK3, LGALS3, CDKN2B, HLA-DRB1, TNFSF4,
CHGA, HMGCR, PLAT, PTGS1, SELP, COL5A2, IL17F, SCAP, ATP2A2, PTX3, TM6SF2, KDR, GCH1, GZMB, NFKB1, DDAH2, PTGS2, ITIH3, EGR1, FTH1, MTAP, MIR1-1, CFH, CXCR2, AHSG,
TFPI, PLA2G4A, MMP9, MIR186, CYBB, FGF23, IL1B, CXCR1, MASP2, IGF1, MIR208A, NPY, EIF2AK2, PLA2G6, CNR2, SREBF2, CCL2, KCNJ11, HDLCQ1, CXCL12, CYP2C9, IL17A, ENPP1, SOD1, ADAM8,
FGB, GATA3, POSTN, ATM, NAMPT, FLT1, LAMP2, CPT2, CBL, CTF1, APP, FGF2, ILF3, IRF9, DNASE1, MYDGF, CLEC16A, CD34, LIPC, CD40, INHBA, HMGB1, MTHFR, ADORA1, POMT1,
PNOC, NGF, EPHX2, FSTL3, PARP1, MIR208B, PRMT5, SRA1, CEBPA, MIR155, MIR92A1, PON1, IL6, CXADR, CDKN1C, UGT1A1, FCGR2A, KRT18, PYGB, TBXAS1, CD55, PLA2G7, TGM2, BTN2A1, REN,
IGFBP1, FASLG, APOC3, CDKN1A, MIR125B1, NFKBIA, C3, MIAT, CD163, S100B, F2R, CCR2, LDHA, XRCC1, APOE, IL33R, ADRB1, F7, GJA1, FAM20A, MYL3, PI3, SCN5A, MIR210, TJP1,
SERPINA1, TNNI1, CYP4F2, NFATC4, GOSR2, CYP17A1, CETP, PDIA2, ADAMTS13, MAPT, GH1, SOX2, ANGPT2, MIR499A, FTO, CAMTA1, ATP2A1, MIR34A, AXL, RBP1, TGFB1, KITLG, KCNJ2, FBLN1, GP1BA,
MIR149, CXCL10, TLR4, TNNT1, F13A1, HSPB6, KCNN4, SDC4, DES, MAPK8, NOS2, HIF1A, NPR1, RAMP1, PRF1, THBS1, NCAM1, MIR1291, GSK3B, BRCA2, PSMB8, CHRM2, ABCG1, FADS2, INSIG2,
GSTCD, AQP7, CYP4A11, VCAM1, AGTR1, COL1A1, CYP2C19, GNB3, TTN, ITGB3, SIRT1, ADD1, GREM1, IK, HBA1, SERPIND1, ABCC6, ARG1, TLR2, TPM1, GDF15, A2M, ACE, SMC3, EGFR,
SERPINB2, DRD1, TNNT2, YAP1, LAMP1, CD40LG, VWF, FCAR, IL16, ALOX5AP, P2RY1, CSRP3, UBE3A, HSPB8, NEWENTRY, ST2, CA2, P2RY2, CST3, ELANE, MIR133B, PROM1, GRK2, HFE, F2,
CKM, SEMA3F, ATP5PF, KCNE1, CX3CR1, MIR17HG, PPARG, PECAM1, ALB, SLC2A9, CPT1B, VEGFA, NR3C2, STAT3, ANXA5, SH2B3, SHH, DDX39B, PLAUR, ENTPD1, ESR1, TBX21, RLN2, IL33, LRP8,
TRIB1, MIR150, MIR30A, THBS2, CKB, C4B, MIR133A1, NPPB, F11, ITGA2B, HBEGF, AVP, HNRNPUL1, NOS3, CCL11, PGF, MIR328, AGTR2, GCLM, THPO, KLKB1, FAS, FAIM2, MIR423, CYP1A2,
CD36, BDNF, MMP2, ACE2, CXCL9, MYBPC3, THBS4, APOA1, S100A9, APOH, IL10, CCL5, GAS6, PSMA6, MPO, MECP2, LPL, NR1H3, APOA5, TNFRSF1B, TUBB1, SH2B1, CA3, TNFSF12, MTTP,
MIR497, PDE4D, HLA-G, LMNA, PPARA, S100P, GCG, GHRL, KCNE2, F2RL1, THBD, F12, MMP3, PDE5A, GSTM1, GSTT1, JAK2, KCNMA1, DKK1, HGF, ADIPOQ, ADH1C, LTA, CA1, IGFBP3,
TNF, S100A6, IL6ST, ALMS1, MIRLET7B, GJA4, APEX1, FABP3, SLC6A18, FN1, CPB2, MIR451A, TNFRSF11B, HBB, BRINP3, SERPINA3, SELE, TNC, ANGPT1, CDKN2A-AS1, GSTP1, VAMP8, F10, CTNNB1, ZNF202,
PPP3CA, C5, ADAMTS1, LPA, PTEN, CSF3, FNDC5, MMP1, HSPA12B, KLF15, VEGFB, PPIA, EDNRA, ADAM17, CP, FGG, SMTN, BIRC5, S100A1, HSP90AA1, GATA4, LGALS2, MIR148A, ITGA2, LGALS1,
BSG, SCARB1, ICAM1, ACTN1, TREM1, FSTL1, CCN2, CRP, MEFV, IL12B, SOD3, HMOX1, SORT1, IRF1, ADH1B, MIR138-2, LTBP2, TGFBR1, FABP4, EDN1, PRORP, F3, PPARGC1A, TNNI3, SORBS2,
MIR195, SLC9A1, ICOS, IL1RN, ALOX5, RBP4, PIM1, CCR5, SOCS3, IFNG, MYH10, TEK, KCNH2, AGER, ABO, ITLN1, NOS1AP, LRP1, ADM, ENHO, PAPPA, TIMP3, TP53, STAT1, MIR133A2,
PTGIS, TYMP, PINK1, CHIT1, GPX1, EPO, MMP14, ADRB2, PCSK2, GSN, LEP, PRKCE, STUB1, KLK3, ORM1, PRL, KIF6, LAMA3, PDLIM1, NRG1, GINS3, APOB, AGGF1, SERPINE1, CD14,
IL23R, TNNC1, MAPK1, IL6R, FAP, ABCC9, SERPINF2, GHSR, MEF2A, ACKR2, CXCL8, EPHX1, PLG, TNFRSF1A, LCN2, IL17RA, CASR, B2M, CXCR4, PAX8, APLNR, SP1, MB, TNFSF11, KCNQ1,
PCSK9, MAS1, MAPK14, NFKBIL1, CALCA, FGA, NPPA, ERBB2

Gene list: myocardial
